# negative regulation of glucagon secretion

Organism: Gallus gallus
Source: Gene Ontology annotations
Aspect: biological process
Evidence codes: IEA electronic annotation

Any process that stops, prevents, or reduces the frequency, rate or extent of the regulated release of glucagon.

Genes annotated directly (1):
- SRRM3 (serine/arginine repetitive matrix 3): involved in, IEA

Identifier: GO:0070093
Synonyms: down regulation of glucagon secretion; down-regulation of glucagon secretion; downregulation of glucagon secretion
Parent terms: is a regulation of glucagon secretion; is a negative regulation of peptide hormone secretion
Regulates: negatively regulates glucagon secretion
